Disease: nutrition disease
Species: Mus musculus
Database: Alliance of Genome Resources disease annotations
Description: An acquired metabolic disease that is characterized by an insufficient intake of food or of certain nutrients, by an inability of the body to absorb and use nutrients, or by overconsumption of certain foods.
Identifier: DOID:374
Synonyms: Nutritional Disorder; nutritional disorders; Nutrition Disorder; nutrition disorders
Parent terms: is a acquired metabolic disease; is a Nutritional and Metabolic Diseases
Child terms with annotated genes: overnutrition (554); Infant Nutrition Disorders (4); Malnutrition (157)
Further genes annotated only to more specific terms: 676
Evidence codes: IEA electronic annotation

Associated genes (18):
- Acsl1 (acyl-CoA synthetase long-chain family member 1): marker via orthology, IEA based on Acsl1 (Rno)
- Adm (adrenomedullin): marker via orthology, IEA based on Adm (Rno)
- Bdnf (brain derived neurotrophic factor): marker via orthology, IEA based on Bdnf (Rno)
- Col1a1 (collagen, type I, alpha 1): marker via orthology, IEA based on Col1a1 (Rno)
- Col1a2 (collagen, type I, alpha 2): marker via orthology, IEA based on Col1a2 (Rno)
- Gip (gastric inhibitory polypeptide): marker via orthology, IEA based on Gip (Rno)
- Hp (haptoglobin): marker via orthology, IEA based on Hp (Rno)
- Nefl (neurofilament, light polypeptide): marker via orthology, IEA based on Nefl (Rno)
- Nefm (neurofilament, medium polypeptide): marker via orthology, IEA based on Nefm (Rno)
- Nphs1 (nephrosis 1, nephrin): marker via orthology, IEA based on Nphs1 (Rno)
- Nphs2 (nephrosis 2, podocin): marker via orthology, IEA based on Nphs2 (Rno)
- Oxt (oxytocin): marker via orthology, IEA based on Oxt (Rno)
- Oxtr (oxytocin receptor): marker via orthology, IEA based on Oxtr (Rno)
- Ramp2 (receptor (calcitonin) activity modifying protein 2): marker via orthology, IEA based on Ramp2 (Rno)
- Sis (sucrase isomaltase): marker via orthology, IEA based on Si (Rno)
- Tfrc (transferrin receptor): marker via orthology, IEA based on Tfrc (Rno)
- Ugt1a1 (UDP glucuronosyltransferase 1 family, polypeptide A1): marker via orthology, IEA based on Ugt1a1 (Rno)
- Zeb2 (zinc finger E-box binding homeobox 2): marker via orthology, IEA based on Zeb2 (Rno)
